GPR25 (Homo sapiens): relations recorded in curated interaction databases

GPR25 interacts with AQP6 (IntAct/BioGRID) [PMID 32296183]; ATP6V0C (IntAct/BioGRID) [PMID 32296183]; ATP6V0E1 (IntAct/BioGRID) [PMID 32296183]; BEST2 (IntAct/BioGRID) [PMID 32296183]; CNIH4 (IntAct/BioGRID) [PMID 32296183]; CREB3L1 (IntAct/BioGRID) [PMID 25416956, 31515488, 32296183]; CREB3L3 (IntAct/BioGRID) [PMID 32296183]; FATE1 (IntAct/BioGRID) [PMID 25416956, 32296183]; GGT7 (IntAct/BioGRID) [PMID 25416956, 32296183]; GJB1 (IntAct/BioGRID) [PMID 32296183]; IKBIP (IntAct/BioGRID) [PMID 32296183]; KASH5 (IntAct/BioGRID) [PMID 25416956, 32296183]; LDLRAD1 (IntAct/BioGRID) [PMID 32296183]; LMNA (BioGRID) [PMID 24623722]; MAP3K7 (HPRD) [PMID 18286207]; MFSD5 (IntAct/BioGRID) [PMID 32296183]; MMGT1 (IntAct/BioGRID) [PMID 32296183]; NAALADL2 (IntAct/BioGRID) [PMID 25416956]; PNMA1 (IntAct/BioGRID) [PMID 25416956]; RETN (IntAct/BioGRID) [PMID 32296183]; RHCG (IntAct/BioGRID) [PMID 32296183]; SHISAL1 (IntAct/BioGRID) [PMID 32296183]; SLC16A7 (IntAct/BioGRID) [PMID 32296183]; SLC35E3 (IntAct/BioGRID) [PMID 32296183]; SLCO4A1 (IntAct/BioGRID) [PMID 32296183].
GPR25 interacts with STOM (IntAct/BioGRID) [PMID 32296183]; TMEM237 (IntAct/BioGRID) [PMID 32296183]; TMEM248 (IntAct/BioGRID) [PMID 32296183]; TMEM52B (IntAct/BioGRID) [PMID 32296183]; TPRA1 (IntAct/BioGRID) [PMID 32296183]; TSPAN12 (IntAct/BioGRID) [PMID 32296183]; VAPB (IntAct/BioGRID) [PMID 25416956, 32296183].